PMC8799469-41591 2021 1576 MOESM8 ESM.xlsx-Fig2e - E2F4 808g-SCENIC-predicted Targetome For E2F4 808G E2F4
Homo sapiens, Enrichr library Rummagene transcription factors

Study: PMC8799469
Set type: gene sets mined from supplementary tables of open-access papers
Resource: https://rummagene.com/

Genes (828):
STRN, RALGAPA2, SF3B5, SON, CRIPT, CCNDBP1, SEC14L1, CAPZA1, NCKAP1L, CHMP2B, COMMD6, SSR3, CD47, IRF2BP2, ARCN1, TNPO1, ARF6, DDX21, DCP2, NOP10, RAE1, TOB1, TAPBP, APLP2, PARP4,
GABARAPL2, CD164, RBIS, DDT, RPS6KA3, TM2D1, TSPAN2, HNRNPC, ACTN4, SEC11A, RPS26P11, SASH3, GCC2, CSGALNACT1, DNAJA2, LMO4, UQCR11, MRPS34, TAF10, EAPP, MGAM, PTPN12, TRA2B, PSTPIP2, GALNT7,
SH3KBP1, FNDC3B, ZNF281, HNRNPD, SEC61G, CALM2, MSL1, CCDC93, HSP90AA1, NCK2, DYNLRB1, TMEM167B, OSTF1, RNF145, VAPA, GAPVD1, SMARCA2, PSMD2, TXNDC17, RSBN1L, CAST, RAB6D, UGP2, COPB2, RAB6A,
ENO1, FKBP2, PTTG1IP, RGS14, SPTAN1, PYHIN1, TCF7L2, RPS27L, DHX9, MPPE1, EMP3, CDK11B, HECA, ERLEC1, SLC22A15, USP9X, PLXNC1, PSTPIP1, MIER1, USP8, RAC1, IRF2, DDX17, TOMM20, SNRPG,
COPE, HSPD1, CSTA, AHCTF1, DNAJA1, PDIA6, UBE2B, ABHD2, POM121C, TTC1, MNDA, DBNL, MED30, IMPA2, MMP9, XRN2, PRELID1, NONO, HCST, PTPRJ, TPM3, UBA1, SBNO2, CHCHD5, MAPRE1,
YPEL5, PSMD8, TRIB1, ARF4, SLC25A40, SET, AURKAIP1, ARHGAP30, RTN4, RNF10, ADD3, ZNHIT1, STEAP4, LDHA, KIF5B, MEGF9, BRD2, ZNF148, HNRNPUL1, RMI1, CAB39, GTF2F2, PPP1CA, PHF5A, ANXA7,
SUPT6H, RIN3, YWHAZ, WNK1, SLC12A6, VTA1, BID, PTAFR, MIDN, RAP2C, PRKCD, MTPN, ARID3A, FAM107B, CGGBP1, RNF44, PRAM1, LASP1, ATP13A3, TMED10, PSMB1, RNPEPL1, PPM1A, PILRB, HSPA5,
DPM3, GRK6, ERH, HNRNPU, NPTN, DDTL, MAPKAPK2, SNX10, HMGB2, H3-3A, FCHSD2, VASP, TOP2B, TUBGCP2, PACS1, SIGLEC16, DAD1, KLF3, KLF6, CAPZA2, KIAA0040, TIMP1, SCAMP2, FCER1G, TLE3,
LYST, NSUN5, CD63, ATP6V1E1, FLOT2, USP16, CCPG1, SRRM2, MARK2, UBE2I, DPH3P1, PREX1, CNPY3, QSOX1, ADIPOR1, NDUFA1, JARID2, NDUFS2, MKRN1, JAK2, MACF1, LRRFIP2, YY1, TNPO3, ZNF622,
EHD1, FXYD5, PPP2R3C, CEBPE, SAMSN1, MMADHC, GSN, PPP2R5C, DPP8, RBBP4, ADAM10, FAM120A, CDC40, ATXN7L3, MTF1, MGAT1, DOCK11, CD82, USP7, SH3BGRL, ATP6V0E1, RNF144B, CHMP2A, TNFAIP8, NUDT3,
REL, ERICH1, PPP4C, NHERF1, ATM, TBCA, ARHGAP9, CIAO2A, PSMB3, DDX42, SFT2D1, TRMT112, ZNF217, SDHC, BRD4, ANKRD13A, PGGT1B, RUNX1, DNAJB14, CDK11A, TRIP12, WAC, GIT2, WIPF2, LILRA5,
PHC2, RAB7A, AP3B1, AOAH, EIF4EBP2, LNPEP, NOL7, EIF4E3, PRDX5, SIRPA, PPIP5K2, DNAJC7, CHMP4BP1, GRB2, PLAUR, NFIL3, USP3, STK38, DCTN3, UBE2M, CBX1, SLC6A6, SUN2, ANXA11, TAX1BP1,
KRAS, AKIRIN1, DUT, PLEKHM1, MAFG, GCA, EMILIN2, ACAP2, TFEB, JUN, JDP2, EEF1D, ZSWIM6, PCF11, NDUFS1, GOLGA7, TRADD, EIF2S3B, BIRC2, NR3C1, PLBD1, POM121B, CYB5R4, UBLCP1, KRCC1,
MGRN1, RAB27A, QPCT, BAX, DHX36, SRRM1, PSMA4, CCDC28A, ZBTB7A, JMJD6, ARID5B, FLNA, UBB, FGR, WASF2, STAT1, IL6R, FRYL, SETX, KDM2A, PARK7, SMNDC1, EGR1, POLR2J2, RPL38,
LRRFIP1, KLHL8, TOR1A, HIPK3, GOLPH3, MME, HNRNPCL4, FLI1, XPO1, SEC63, PSAP, TGFBR1, TNRC6B, RARA, CAMKK2, STAT6, NSD1, XRCC5, RASA2, TMEM33, TAOK3, MRPS21, MAP2K3, YME1L1, CORO1A,
DNAJC4, KIF1B, GOLGB1, OST4, NFE2, CSNK2B, CLTC, SERINC1, EHBP1L1, DPH3, RBM39, CHCHD2P9, PACSIN2, PTK2B, CDC123, MSN, CYFIP2, NCSTN, NSUN5P2, SKAP2, ARFGEF1, PPP1R10, DICER1, PSMD6, PXN,
NDUFB7, UBE2K, RNASET2, CDC37, TSPAN14, TPRG1L, NIPBL, LTB4R, HIPK1, DDX18, POLR2J3, GSTO1, UXT, ATXN1, ZC3H15, LMO2, TMEM11, EIF2S2, ARRB2, FMNL1, COX6B1, CD37, HEBP2, USP34, CHMP4B,
RB1, RANBP2, FERMT3, FOXP1, MAP4K4, HADHA, SSR2, SPG21, H3-5, SPPL2A, MARK3, VPS4B, LLPH, HSP90AA4P, ANTXR2, SULT1A2, ABI1, OCIAD1, TMEM167A, MYH9, TXNRD1, TDG, GRN, FURIN, RAB8B,
EPS15, ACAP1, RPS6KA1, STUB1, IFNGR1, LTN1, MYCBP, PHF20L1, CSNK1A1, UBL5, LGALS3, UTRN, COX4I1, FBXW11, SMCHD1, SIGLEC11, EPB41, RCOR1, GNAI3, TRAM1, UFC1, CWC15, G6PD, LIMS1, HSPA8,
ZDHHC7, PTBP1, CLINT1, UBA52, SNRPGP15, HNRNPCL2, SMC1A, ZBTB7B, UBR5, ENY2, MAPK1IP1L, TLK1, RAB2A, ZYX, UPF2, SERP1, MAP3K1, BIN2, QKI, MEF2A, TUBA1B, TXN, POM121, IKZF1, SIPA1,
ATF2, ECE1, RER1, ZNF292, PSMC6, SELPLG, SUB1, ASNSD1, USF2, AP1S2, GNB2, GTF2A2, EIF1, PTPN1, MAT2B, MBNL1, RSL24D1, G3BP2, XPO6, SRP14, SYNE1, BRD7, SULT1A1, ATP8B4, PGM2,
LIN7A, STK24, ACBD3, ACIN1, PRPF38A, CPSF2, SLC75A1, IRS2, TGOLN2, PYCARD, PXK, SRSF4, NDUFB3, ZMAT2, SPTBN1, CHCHD2, TIMP2, DACH1, EIF3K, HSBP1, UBN1, ARPC1B, AMPD3, NUMB, RERE,
NINJ1, LPGAT1, TM9SF2, SULT1A4, CALM3, ING2, TPST2, HAT1, ORAI1, IL16, RAP2B, PLSCR1, RNF24, NFKB1, PRPF38B, HRH2, ETF1, FAM53C, LIMK2, CXCR4, TMEM50A, RBM22, RASSF5, TSTD1, HNRNPCL1,
E2F3, SH3BP5, LRRK2, RASSF2, PRKCSH, CARHSP1, PSMD12, STXBP5, DR1, TESC, DNAJC5, STT3B, NAP1L4, CLIP1, CD2BP2, KDM5A, PAPOLA, RBM3, B3GNT2, PUM1, TACC1, SCAND1, PDXK, NUP50, PBXIP1,
MFF, CAPZB, GADD45B, ATP6V1A, TPM4, PCBP2, LMNB1, SNRNP200, SLCO3A1, BRI3, CDC5L, STAT3, COX5B, ATXN7L3B, PAK1, MYADM, WIPF1, DYSF, CFDP1, AIP, PIK3R1, WDR1, ZFAND6, EIF4G2, CSF2RB,
STAG2, SPTLC2, MID1IP1, CEP350, COX8A, CDC50A, CPEB4, CTDSP2, MACROH2A1, PTPRE, MLF2, ATF6, SERF2, UBC, SORT1, ANKRD12, ARID4A, PPP2R5A, BZW1, BDP1, MMP25, WBP4, CYRIB, DDX6, HNRNPA0,
SLC25A11, TUFM, UQCRQ, NAA38, ABTB1, BCL6, RPS26, PSMD13, TMEM59, UQCRFS1P1, MRPS18C, ANPEP, PFDN5, NCF4, ROCK1, STAT5A, UQCRFS1, SRSF5, SMARCA5, MRPL20, CCT5, MRPL51, ARHGDIA, TBL1XR1, ATP11A,
ARF1, LAPTM5, UBE4A, CELF2, ADAR, TIMM8B, MAN1A1, RHEB, POLR2F, RAP1A, STAT5B, SLC44A2, EZR, NBEAL2, EDEM2, RRBP1, AZIN1, HNRNPH1, SMCR8, DNAJC1, RP2, IVNS1ABP, SOCS3, TMEM127, SULT1A3,
ID2, SFXN1, PIK3CA, MYCBP2, IER2, ZFAND5, CNBP, TADA3, RNF7, AGFG1, MSRA, EIF3D, BCL3, DOCK2, POMP, POLR2A, TPD52L2, TMEM87A, IGF2R, EIF3M, RGS19, PSMB4, KCNAB2, SLC38A2, ARAP1,
SLC25A5, CCND3, TGFB1, CSDE1, UBR4, PIP4K2A, GOLGA2, RMND5A, PTPN6, LMAN2, RAP1BL, JAK3, MGAT4A, MKRN4P, HP1BP3, TMCO1, PDCD10, TOPBP1, CAPG, PAIP2, OSBPL8, GDI2, AMD1, RIOK3, PAG1,
ELOVL5, KIDINS220, ATP11B, TRAPPC10, ROMO1, KDELR1, CHIC2, GNB1, CWC22, SYF2, RALB, CCNI, CBX6, ZC3H13, HNRNPAB, CPNE1, BACH1, SIGLEC10, RAP1B, HPCAL1, RHBDF2, PIM3, S100A10, BCAP31, CSK,
AP2S1, VCP, SDF4, EIF2S3, H1-4, KPNA4, PSMD1, E2F4, PDCD6IP, BLOC1S1, FRAT2, ISCU, SETSIP, TMBIM6, EIF4G3, SAR1A, SVIL, AAK1, STK4, SOS2, CTSH, RAB6C, FHL3, CACYBP, SF3B2,
DDX5, RCSD1, INPP5D, TNFRSF1A, PLEKHA3, CIB1, YTHDC1, SNRPB2, MBD2, MXI1, ATP6V1C1, PAFAH1B1, MRPL52, SNRPB, DIAPH1, ACTN1, ARHGAP25, YPEL3, SLC40A1, TBXAS1, EIF5, PRP4K, MTIF3, GGNBP2, ZRANB2,
BAZ1A, POLR2J, MDM2
